Organism: Sus scrofa
Source: Gene Ontology annotations
Aspect: biological process
Evidence codes: IEA electronic annotation; ISS sequence or structural similarity

Genes annotated directly (1):
- RSAD2 (radical S-adenosyl methionine domain containing 2): involved in, IEA; ISS

Genes annotated directly: involved in, IEA (4):
DENND1B CD81 IL4 XCL1

GO term: positive regulation of T-helper 2 cell cytokine production
Any process that activates or increases the frequency, rate or extent of T-helper 2 cell cytokine production.
Identifier: GO:2000553
Synonyms: positive regulation of Th2 cell cytokine production
Parent terms: is a positive regulation of T cell cytokine production; is a positive regulation of type 2 immune response; is a regulation of T-helper 2 cell cytokine production
Regulates: positively regulates T-helper 2 cell cytokine production
